Hyperplasia
Homo sapiens, DisGeNET, curated associations

UMLS: C0020507
Class: Pathologic Function

Associated genes (28):
- CCND1 (cyclin D1): score 0.32; CTD; 2 papers
- TGFB1 (transforming growth factor beta 1): score 0.32; CTD; 1 papers
- HIF1A (hypoxia inducible factor 1 subunit alpha): score 0.31; CTD; 1 papers
- HMOX1 (heme oxygenase 1): score 0.31; CTD; 1 papers
- IL13 (interleukin 13): score 0.31; CTD; 1 papers
- LEP (leptin): score 0.31; CTD; 1 papers
- MMP9 (matrix metallopeptidase 9): score 0.31; CTD; 1 papers
- OGG1 (8-oxoguanine DNA glycosylase): score 0.31; CTD; 1 papers
- PTGS2 (prostaglandin-endoperoxide synthase 2): score 0.31; CTD; 3 papers
- AKT1 (AKT serine/threonine kinase 1): score 0.30; CTD; 1 papers
- COL2A1 (collagen type II alpha 1 chain): score 0.30; CTD; 1 papers
- GLP1R (glucagon like peptide 1 receptor): score 0.30; CTD; 1 papers
- HSPB1 (heat shock protein family B (small) member 1): score 0.30; CTD; 1 papers
- IL9 (interleukin 9): score 0.30; CTD; 1 papers
- KCNK1 (potassium two pore domain channel subfamily K member 1): score 0.30; CTD; 1 papers
- LDLR (low density lipoprotein receptor): score 0.30; CTD; 1 papers
- MAT1A (methionine adenosyltransferase 1A): score 0.30; CTD; 1 papers
- MYCN (MYCN proto-oncogene, bHLH transcription factor): score 0.30; CTD; 1 papers
- NFE2L2 (NFE2 like bZIP transcription factor 2): score 0.30; CTD; 1 papers
- PIK3CA (phosphatidylinositol-4,5-bisphosphate 3-kinase catalytic subunit alpha): score 0.30; CTD; 1 papers
- MAPK6 (mitogen-activated protein kinase 6): score 0.30; CTD; 1 papers
- TCF7L2 (transcription factor 7 like 2): score 0.30; CTD; 1 papers
- ZFP36 (ZFP36 zinc finger CCCH-type): score 0.30; CTD; 1 papers
- PRG4 (proteoglycan 4): score 0.30; CTD; 1 papers
- KDM1A (lysine demethylase 1A): score 0.30; CTD; 1 papers
- BRD4 (bromodomain containing 4): score 0.30; CTD; 1 papers
- RLN3 (relaxin 3): score 0.30; CTD; 1 papers
- MIR340 (microRNA 340): score 0.30; CTD; 1 papers
